mmu-miR-221-3p (part 1 of 2)
Mus musculus, DIANA-TarBase v9

Targets supported by HITS-CLIP (4920):
Ulbp1, Wdr33, Sardh, Kdm7a, Spry1, Slc35a2, Ncapd3, Map4k5, Nvl, Camta2, Fbxo21, Las1l, Vav2, Gldc, Cdon, Kcnb1, Trim44, Bclaf1, Ppp6r1, Ggcx, Nomo1, Nap1l1, H2-Q10, Magt1, Tent5a,
Med25, Nom1, Rfx3, Mdc1, Usp14, Chst2, Vamp3, Enpp2, Rab32, Myl3, Ralbp1, Gjc1, Cd93, Aak1, Ppp3ca, Gas2, Csde1, Pard3, Mtus2, Pym1, Zranb1, Col4a2, Pkn2, Atp6v1c1, Myog,
Orc3, Cldn12, Eed, Lrp1, Cp, Etfa, Tpr, Col6a2, Lrrtm3, Ccng1, Eif2s1, Dtna, Arf4, Rtcb, Ptprf, Lmbrd2, Ppm1a, Acta2, Eno3, Vegfb, Sh3bp4, Pcmtd1, Pbk, Psmd11, Gorab,
Rell1, Khnyn, Dennd6a, Rnf213, Hoxc13, Nr2c2, Iqgap2, Satb1, Tti1, Trim32, Psmd1, Zfp9, Ttc3, Ndufc2, Peg3, Hnrnpd, Zc3h12c, Aspg, Hspd1, Ap2a2, Pptc7, Micall2, Glg1, Apoh, Nlrc5,
Prpf19, Dnmt1, Map4, Zfp827, Zfp87, Sorbs3, Ywhaz, Ip6k2, Camsap2, Tsc22d3, E2f3, Tlcd2, Rab24, Nrep, Fnbp1l, Rock2, Lcmt2, Megf10, Micu2, Mapk1, Usp5, Ewsr1, Nectin3, Fbxw7, Cnnm1,
Pex6, Parp9, Wbp1l, Sfr1, Sobp, Mrps23, Hyou1, Alkbh1, Ets2, Apc, Nxf1, Kansl1, Gba2, Larp1, Pals1, Mmp15, Brpf3, Zfp672, Runx1t1, Clpx, Pdp2, Samd8, Islr, Csnk1g3, Arhgap30,
Farp1, Hmg20a, Srek1, Zcchc8, Sqor, Tmem19, Nedd8, Sec63, Ank, Tpp1, Bcat2, Tnrc6c, Cwf19l2, Parp3, Smcr8, Zw10, Ep400, Ypel5, Fam222b, Krcc1, Napg, Crk, Cdip1, Ank3, Ankrd28,
Cd109, Ip6k1, Oat, Crim1, Ndufs1, Gprin3, Jmy, Fcho2, Sptb, Numa1, Utp14b, Cnksr2, Agfg1, Stat3, Scd2, Anks4b, Actr1b, Cbfb, Mypn, Erbb3, Slc25a3, Camk1, Mtmr14, Med1, Cacnb3,
Kctd3, Hectd4, Fbxo45, Sipa1, Zfp715, Sema7a, Rpn1, Csnk1e, Gpd2, Ccdc117, Tanc1, Bzw1, Rrn3, Adss2, Btbd10, Ptprd, Prkce, Itgb2, Xaf1, Acad10, Nelfe, Serping1, Atosa, Sult2a8, Ark2n,
Cast, Pkhd1l1, Rab3gap1, Ssr1, Fbxo10, Adcy1, Eif4g2, Myg1, Wdr11, Kmt2e, Pik3ca, Mtch2, Pggt1b, Exoc1, Myo1e, Clp1, Shisa5, Pnpo, Nol9, Slc25a39, Sp3, Slc31a1, Mapk6, Canx, Tbx20,
Mef2c, Zfp292, Synj2, Negr1, Traf2, Dpf2, Pacs2, Cit, Myh7, Vcpip1, H2-K1, Vwa5a, Tsn, Gstcd, Mapkbp1, Pdpr, Sh3rf1, Itgam, Tspyl4, Ptgr3, Tmem229a, Palld, Ero1a, Pi4ka, Ube3c,
Zfand6, Lpp, Zmynd19, Nfatc2ip, Rraga, Cbll1, Cmtr2, Lrrc32, Parp8, Ablim1, Amer1, Herpud1, Ncor1, Slc38a7, Uqcrc1, Snip1, Ptcd2, Rps3, Chmp1b, Wnk1, Meak7, Lancl1, Fyb1, Rimklb, Rala,
Elmod2, Aaas, Hdhd2, Mettl13, Mtss2, Rgp1, Tmem45a, Map1a, Mat2b, Zfp653, Srgap2, Jup, Dynll2, Tcf4, Tmem8b, Ifngr2, Rin2, Itch, Slc7a2, Mug2, Bcar3, Mrfap1, Ldha, Zbtb1, Phrf1,
Dpysl2, Tyw5, Lin52, Txnrd1, Serinc1, Tst, Ube2g1, Rassf1, Arid1a, Sf3a1, Thbs1, Scyl2, Git2, Zfp800, Ctdspl2, Bcl11b, Vezf1, Myo1d, Usp45, Zfp938, Fhod3, Slc25a20, Popdc2, Azi2, Gnai3,
Apba3, Cpne1, Rcn2, Cdk11b, Pcbp2, Ube2q2, Ppp2r5c, Avl9, Pde7a, Thnsl1, Cdk19, Ctr9, Zc3h7b, Mpg, Tut7, Fam53c, Oga, Dcaf1, Ocrl, Cebpzos, Dpys, Gnl3l, Mrpl39, B3galnt1, Snx12,
Vps52, Mon2, Vapb, Zfp263, Rhbdd1, Ddx60, Map3k5, Katnbl1, Gatad2a, Tmem208, Gab2, Fam169a, Casd1, Cd81, Fkbp10, Slc25a16, Cramp1, Dnaja2, Npat, Cdca8, Cdk5rap3, Itgb8, Srrm1, Ccdc61, Cfhr1,
Smtn, Gnao1, Mgat3, Pepd, Mycbp2, Pnkd, Acsl5, Zbed6, Ppme1, Srp9, Zfp62, Dnajc13, Slc11a2, Tnfrsf1b, Csf1, Notch3, Crnkl1, Vgll3, Vash2, Usp39, Epn1, Tpbg, Gxylt2, Rad54l2, Fbxo40,
Ubald1, Hyal2, Zpr1, Ccnk, Calm2, Fubp3, Zfp367, Appl1, Pon3, Sptbn1, Kif2a, Ergic2, Tubgcp4, Eif3c, Wdpcp, Nde1, Smim14, Pcsk6, Grk2, Sipa1l2, Edrf1, Taf10, Ik, Trim16, Fam174b,
Plekha6, Pip5k1a, G3bp1, Zfp712, Ndufa10, Yes1, Dnajc25, C4b, Nup62, Map3k7, Rnf19a, Hsp90ab1, Dennd4a, Exoc3l4, Tnpo3, Hspb8, Gdi2, Uba1, Plagl2, Hook3, Ate1, Cmtm4, Ints7, Mto1, Trak2,
Nfx1, Atp11c, Ankle2, Cmpk1, Rbm27, Nudt7, Poglut1, Efnb2, Ppil4, Rap2b, Snx2, Niban2, Rbbp7, Pygl, Cpd, Ganc, Arhgap42, Ss18l2, Aebp2, Plekha1, Atxn1, Fbxo8, Tia1, Kif1a, Gtf3c4,
Zbtb38, Nt5c3, Map6, Amot, Zbtb12, Noc4l, Rnf123, Crybg3, Cd2bp2, Daxx, Cep295, Tep1, Spcs3, Tle5, Irgq, Atg2b, Cavin1, Tmem129, Acsl4, Arid5b, Med12, Lrrc8b, Git1, Isca2, Morc3,
Cherp, Snx9, Gm45837, Skic2, Sez6l, Nr1h4, Taok1, Bhmt2, Hspa4l, Pfkm, Arhgap24, Pitpna, Qrsl1, Hook1, Strn3, Eif6, Pex2, Zrsr2, Col25a1, Nubp1, Cited4, Pdcd4, Yod1, Tnrc6b, Rmp64,
Myo18a, Nf2, Diaph2, Exosc8, Lrtm1, Arhgef5, Fxr2, Map2k1, Cep250, Washc4, Fbxl3, Reep3, Tenm3, Fyttd1, Grb10, Cpt1a, Fndc5, Csnk1a1, Snd1, Pcyox1, Pdcl, Sco1, Ranbp3, Mark3, Otud4,
Sash1, Upb1, Ttc7, Phldb2, Rpap1, Mmp12, Hilpda, Mindy2, Map3k2, Mvd, 5730455P16Rik, Myh9, Ppp2r1b, Tssc4, Anln, Syngr2, Slc26a1, Ppp1r13l, Slc25a10, Capn15, Gli3, Ptpro, Dennd10, Qser1, Hsd3b3,
Fbh1, Peli1, Dhcr7, Fmo4, Rnf130, Usp25, Get1, Cnot6, Elp5, Tmbim4, Tceal8, Cbfa2t2, Anp32e, Dennd4b, Fam193a, Atad5, Pkia, Rnf14, Arhgap12, Agl, Zfp462, Smoc2, Uso1, Hp1bp3, Cmtm8,
Casc3, Ifrd2, Speg, Lats1, Gpt2, Eea1, Il3ra, Chac1, Ppp3r1, Rhod, Fbxw2, Rack1, Sort1, Tmem106b, Dip2c, Adprh, Zfp275, Usp10, Ywhag, Prmt2ip, Pla2g6, Thoc2, mt-Nd1, Scn5a, Kidins220,
Klf10, Rpl8, Usf3, Slit2, Slc33a1, Ezr, Dad1, Gnpat, Thra, Dennd5a, Vcl, Fst, Syne2, Fkbp15, Prox1, Slc16a12, F13b, Cyp2a12, Pik3c2a, Atp6v0e, Ilf2, Prnp, Lmnb1, Chtf8, Naprt,
Fchsd2, Cbx6, Smarcal1, Fbxo33, Fosl2, Maea, Pxylp1, Smarcc1, Adamts5, Pfn2, Bace1, Arnt, Selenbp1, Copb1, Ephb6, Atp8b2, Ccdc50, Ccdc71l, Sucla2, Sra1, Pja1, Gatad2b, Cep350, Disp1, Abca1,
Prkaa1, Mybbp1a, Rere, Bod1l, Tmod1, Ncoa2, Ltbp1, Eif5a, 1110004F10Rik, Cdc42se1, Mxd1, Snrnp200, Tab2, Tsg101, Wbp2, Ndufb6, Suz12, Bex3, Fry, Gab1, Osbpl8, Hdac3, Yap1, Zcchc24, Rxra,
Specc1, Klhl21, Rnf34, Tspan9, Pipox, Aldh1a1, Fryl, Pnrc1, Pts, Ddr1, Lrch4, Slitrk4, Hnrnpul1, Wdr48, Prob1, Scaf11, Naa40, Bin1, Hnrnpab, Xiap, Ctsl, Flnc, Dhx9, Dot1l, Epg5,
Gzmb, Mlec, Nfatc2, Zbtb10, Arhgap32, Lemd2, Kat7, Mkrn2, Nup205, Tmem38b, Ptpn3, Cd59a, Klhl17, Zkscan3, Lrp10, Mbnl2, Itpripl2, Tnnt2, Tat, Nid1, Slc27a5, Lgr4, Stub1, Stard13, Foxo1,
Tgds, Gtpbp4, Gpsm1, Ankrd50, Dhx30, Gpatch8, Lrrc14b, Tmem165, Tlr13, Bpgm, Zfp369, Cdv3, Ibtk, Foxn2, Eif2b5, Fam114a2, Fbxl18, Kif21b, Utp14a, Ryk, Smc1a, Gabra1, Arf1, Dmtf1, Nit1,
Abcc10, Casp8ap2, Hexim1, Fhl2, Slc35b4, Lin54, Cd164, Mmadhc, Cnep1r1, E2f7, Bmi1, Ndfip1, Trim2, Taf7, Tmx1, Dcaf5, Man1a, Slc3a2, Fam76a, Hectd2, Atxn7l3b, Ggt5, Serpine1, Vamp8, Chp1,
Slc16a13, Itsn1, Dnaaf9, Aopep, Atp5mc1, Slco1a4, Myo1b, Ndrg4, Stag1, Dlg1, Pnn, Gcat, Stx7, Eif4a1, Cnot4, Inpp5j, Zmiz1, Slc30a5, Odr4, Gcdh, Ppp2ca, Dna2, Mybpc3, Pom121, Alkbh4,
Nmnat1, Daam1, Plcl2, Brd3, Mllt10, Atg4d, Pex14, Surf1, Wdr47, Trim24, Kpnb1, Hnrnpc, Nfyb, Lurap1l, Mms22l, Ncald, Naa15, Pcgf5, Zfp451, Tvp23b, Szrd1, Pde4b, Chd9, Mcm4, N4bp1,
Fbxo38, Zfp26, Myh6, Keap1, Samtor, Msl1, U2surp, Lcor, Rora, Zbtb41, Atxn7, Ap1g1, Gtf2a2, Fam20b, Mtmr10, Mapre2, Seh1l, Xrn1, Rc3h2, Zzz3, Gfpt1, Mgat5, Trappc10, Clk2, Runx1,
Dusp7, Arhgef15, Slc39a9, Dffa, Arl6ip6, Adam10, Slc30a7, Ndufa9, Sesn1, Mkks, Cyth3, Rictor, Cstf3, Shroom3, Npepps, Slc30a1, Arhgef2, Smu1, Prkd3, Tbk1, Lrba, Ppt2, Ccnd2, Tut4, Dgkd,
Trps1, Pip4k2a, Zdhhc20, Obi1, Wdr6, Mfap3, Ralgapa2, Gmps, Yipf4, Kat6b, Atf4, Rxrb, Auh, Polr3f, Comt, Laptm4a, Oxr1, Ccdc6, Mms19, Pou3f2, Fyn, Ubp1, Ccnf, Samd9l, Eif4ebp2,
Srsf7, H6pd, Cryz, Add3, Kdm1a, Pkd1, Fam53a, Med14, Prrc2c, Slc4a4, Mfhas1, Met, Anks1, Ddx50, Dmac2, Pkp4, Cpne2, Socs2, Cplx2, Rab21, Dnajc16, Anapc1, Rab2a, Dusp22, Igf2bp2,
Ces1g, Actr3, Mapkapk2, Prdx5, B4gat1, Nadsyn1, Sgpl1, Phc3, Nacc2, Colgalt1, Alg8, Chd1, Cct2, Adam9, Gdi1, Chek2, Dbi, Stk39, Faf2, Arhgdia, Mier1, Higd1a, Eef2, Tuba8, Ticam1,
Kirrel1, Tbc1d4, Myef2, Apoa1, Opa3, Mbd2, Suco, Atp6v1h, Abtb1, Dennd4c, Zfp740, Insig1, Hltf, Mif4gd, Styxl2, Pank3, Usp9x, Fbxl20, Tsr1, Jade3, Nfia, Ubr2, Alox5, BC034090, Col1a2,
Hspa8, Atp1a2, Abhd2, Sema3e, Stt3a, Ddx1, Trip6, Pip5k1c, Lipc, Cnot6l, Smarcad1, Mtpn, Exosc9, Mat2a, Rhoq, St3gal1, Dnajc28, Gng10, Pros1, Ryr3, Snai2, Cfh, Cul4a, Tada3, Ankib1,
Abcc3, Arf3, Nek7, Tfpi, Nop2, Rtn1, Strn, Parg, Slc18b1, Stard4, Abcb7, Bicral, Topors, Ucp2, Cdh13, Mga, Alas2, Utp4, Stk38, Apex1, BC004004, Art1, Lrrc47, Galm, Notch4,
Dync1li1, Atg101, Cnot1, Dusp16, Gm7072, Nap1l4, Ank2, Med6, Kansl3, Smg1, Zfp36l1, Plekhm1, Pip4p1, Clock, Nek9, Sec23ip, Ginm1, Bcam, Nr5a2, Pkn1, Sbf1, Rps6ka3, Myom2, Phf8, Sdc1,
Zfyve9, Zfp809, Evi5, Ddx39a, Flvcr1, Trappc6b, Rbm26, Jak1, S100a1, Mex3a, Eml4, Olfm1, Ice2, Ubap2, Ubr3, B230219D22Rik, Arhgef6, Cdc40, Mcm9, Synj1, Vps4b, Tnfsf4, Wdr82, Usp20, Zfp276,
Mad2l1bp, Per3, Tspan15, Wac, Ehd1, Zfp516, Tmem86a, Hipk1, Mta3, Kbtbd7, Fzd7, Agxt, Caprin1, Bcat1, Tspo, Stam2, Srm, Amfr, Trp53inp2, Pex7, Etfdh, Tor1aip1, Nfkbia, Kif2c, Lap3,
Prune2, Gk, Dlgap4, Aip, Polr2f, Snx3, Sntb2, Hdac7, Fmr1, Mzt2, Zdhhc18, Phf3, Pygo1, Ago2, Nfat5, Kif13b, Taf8, Esco1, Syngr3, Cdkal1, Nr1h3, Naa30, Anp32a, Asap3, Ackr3,
Xbp1, Eef2k, Rpl4, Osmr, Ran, Lin7c, Col6a3, Opcml, Ankrd13c, Elovl6, Septin9, Arl6ip5, Bfar, Zbtb21, Senp7, Mical2, Afdn, Cgnl1, Capn7, Ogt, R3hdm2, Septin8, Sik1, Rap2c, Creb1,
Lbh, Actr10, Akap6, Alkbh5, Cops8, Ints1, Marveld1, Tmem127, Slc2a1, Uck2, Gpd1l, Ubr5, Naxd, Pik3r1, Dok5, Nsrp1, Rps6ka1, Naa60, Tysnd1, Prkaca, Dip2a, Hivep2, Zgpat, Rpl5, Vps26b,
Rab11a, Gbf1, Zdhhc21, Scfd2, Cyb5a, Anxa7, Marcks, Gm49361, Arhgap4, Nit2, Pigc, Surf4, Cacnb1, Creb3l1, Atad1, Krabd3, Nfam1, Irgm1, Golga1, Slc16a10, Synpo, Ube3a, Cs, Cln8, Ctsc,
Kng1, Glt28d2, Esf1, Zbtb18, Ppp6r3, Prrc2b, Ctsz, Ezh1, Mynn, Ap1ar, Fech, Tnfrsf11a, Skap2, Mybl1, Trabd2b, Txn1, Lyst, Mup6, Krr1, Rab5if, Acap2, Fam111a, Fabp4, Map3k3, Sf3a3,
Atp1a3, Zfp362, 9530068E07Rik, Zc2hc1a, Fam8a1, Cacnb2, Zhx2, Serpina3k, Mrps18a, Golim4, Dus2, Zfp36, Letm1, Sec16b, Dgat2, Dctpp1, Ern1, Brox, Hnrnpa2b1, 1700123O20Rik, Nfya, Ndufs8, Ttf2, Pfkp, Arhgap28,
Taf2, Mmut, Septin10, Atf6, Ndufv3, Riok3, Chd6, Slco1a1, Arpc1b, Sppl2a, Stam, Reep1, Tert, Pias4, Blmh, Golph3, Chfr, Asph, Opa1, 1810030O07Rik, Inafm2, Klhl24, Deptor, Armc1, Slc10a2,
Sh3pxd2a, Rc3h1, Foxo4, Apob, Bcl2l13, Cpsf1, Atic, Trio, Dennd5b, Aff1, Mbd5, Snx4, Dcp1a, Paics, Tubgcp2, Tbc1d24, Dip2b, Ugcg, Trappc14, Btbd7, Ammecr1, Sptan1, Ier2, Rpgrip1l, Mmp2,
Arrb1, Tasor2, Mtch1, Atp6v1a, Socs3, Tmem70, Zmym2, Kbtbd6, Tor1aip2, Stxbp6, Tmed9, Atmin, Naa25, Pyurf, Tspan5, Pcdh7, Cers4, Olfml3, Matr3, Klc1, Dok7, Mrpl10, Kansl1l, Slc35d1, Nfkb1,
Sybu, Mrpl44, Prr11, Slc26a2, Hcls1, Elovl5, Mxd3, Fam193b, Phf2, Spart, Plbd2, Rcan2, Fsd1l, Ncoa3, Syne1, Pdha1, Ca3, Galnt15, Man2a2, Aco2, Nedd4, Cbx2, Phf6, Fam91a1, Ambp,
Lrrc57, Tnpo1, Luzp1, Patz1, Osbpl5, Slc46a1, Atp6ap1, Acvr1b, Znrf1, Cnot10, Rufy1, Steap4, Elk4, Yy1, Arhgef12, Top2b, Mllt6, Ccny, Tada2b, Lhfpl2, Neurl4, Vdac2, Rapgef6, Usp22, Cnn3,
Usp8, Abhd15, Klc2, Brd2, Mast2, Lrrc41, Lrrc17, Dpy19l1, Pkm, Srsf11, Hmgxb4, Pigr, P2ry10b, Mxi1, Rrad, Timm29, Ubap1, Pphln1, Papolg, Ptprz1, Eml2, Ptbp2, Jag1, Psmc4, Kcnc2,
Entpd5, Dlst, Ankrd17, Clcn7, Ppp4r1, Mcrip1, Macroh2a1, Ubxn2a, Ap2b1, Sec31b, Ptprj, Cyrib, 1700006A11Rik, Pbx1, Baiap2l1, Lcn2, Abat, Megf8, Eif5b, Rtn3, Wdtc1, Klhl18, Rnf19b, Megf9, Sestd1,
Mex3c, Klf7, Fxn, Elavl1, Adgrl2, Arid1b, Cep97, Hif1a, Tbcd, Rars1, Ncam1, Cul3, Sltm, Golga4, Ssbp3, Prkab1, Rgmb, Kl, Ppp2r5d, Zfp445, Acat1, Erfe, Pcdhgc3, Ctps2, Klf2,
Gstm1, Slc25a12, Cdc42ep3, Ppp1ca, Sdf4, Zfp777, Zfp266, Ecsit, Stxbp1, Parvb, Nf1, Sec23a, Copb2, Sumf2, Slc16a9, Tuba1a, Trub1, Dpysl3, Klhl20, Psmd13, Cyb5d2, Armc8, Rab11b, Rbm38, Stxbp5,
Ivd, Hebp1, Arhgap35, Faap20, Thoc7, Apon, Ptpn21, Fam120b, Abca2, Eng, Xpo4, Tbc1d8b, Med16, 2310061I04Rik, Cyld, Kdelr1, Ube2d2a, Ctcf, Narf, Zfp113, Tmem109, Cops2, Mbd1, Sfswap, Tom1l2,
Rbm5, Rab31, Pigx, Tcp1, Arfgap2, Golgb1, Rnf167, Cflar, Rabgap1, Arhgap29, Zfp280d, Casq2, Tmem87a, Kmt2b, Hipk2, Atp1b1, Usp11, Sema3b, Cdkn1b, Mcu, Zfp507, Kdm3a, Gcsh, Hao1, Banp,
Hnrnpl, Dock1, Pgpep1, Jph2, Cpeb1, Ugt1a1, Pcnx1, Hsdl2, Zfc3h1, Plau, Slain2, Slc16a1, Ndfip2, Mafg, Tnpo2, Angpt1, Upf1, Ppip5k1, Acvr1, Mtor, Htra1, Ift46, Vamp4, Cnot12, Bahd1,
Ankrd52, Dpy19l3, Heatr6, Rif1, Caskin2, Cers6, Taf1, Zfp512, Gfod1, Ift70b, Rfk, Gm20503, Vamp2, Ogn, Hycc1, Eps15, Dus1l, Tex2, Dnm1, Ttbk2, Tbc1d7, Cyp2c70, Ap3m1, Rae1, Traf7,
Homer1, Zfp770, Zfp958, Myo9b, Cct5, Cyp2e1, Ccnd1, Pdk4, Hsph1, Rars2, Rgl2, Zfhx3, Ube4a, Gyg1, Cd2ap, Mrc2, Mgrn1, Ccdc25, Smpd1, Phf13, Wdr26, Pkp2, Glipr2, Ptchd3, Plp1,
Memo1, Kif3b, Spsb1, Dnajc10, Med12l, Corin, Tars3, Sbno1, Rev3l, Arnt2, Ino80d, Med24, Uqcc1, Mef2d, Rhobtb2, Drp2, Ttc13, Ywhah, Ctsa, Atrx, Xirp1, Lmbr1l, Oprl1, Otc, Tspyl2,
Sub1, Hsd17b4, Gtf2i, Tm9sf4, Ahsa2, Apoa2, Taf13, H3c14, Gtf2ird1, Ranbp2, Zfp609, Ss18l1, Zfp655, Cdk16, Fhl1, Otud6b, Mia3, Nop9, Ppp6r2, Copa, Lpcat3, Dgcr8, Slitrk5, Cdk6, Syde1,
Zmym6, Nr6a1, Cemip2, Dhrs11, Hspb2, Otud7b, Rnf38, Tpt1, Ankrd12, Uchl5, Xpo5, Srcap, Ccne1, Ipo9, Cdr2l, Inhbe, Hmga2, Sos1, Steap3, Zfp397, Icmt, Lsamp, Smc3, Plscr4, Gtpbp2,
Thap3, Arhgef10l, Slc43a2, Plxna2, Rhbdd2, Cyb561, Scap, Eef1ece2, Xylt2, Gid4, Brf1, Ttc12, Mcl1, Atp1b2, Senp5, Exoc5, Ccnb2, Chmp2a, Pikfyve, Recql5, Dlc1, Slc22a23, Flnb, Bltp3a, Fkbp8,
Tmem168, Mbp, Riok1, Fbxl5, Mcur1, Mmp14, Ap3d1, Bcl9l, C9, Mcm10, Pygo2, Tmem242, Cpsf3, Klhl28, Entrep3, Pnpla6, Gsk3b, Tubb6, Pex19, Bsdc1, Acta1, Foxn3, Zfp748, Myh8, Kmt5a,
Eif3a, Rprd1b, Hs6st1, Avpi1, Copz2, Ttc28, Arap3, Dusp6, Tmem135, Prkcb, Tmem9, Ube2l3, Atp2b2, Lrrk1, D8Ertd738e, Hdac4, Ctdspl, Wdfy1, Dnaja3, Rnf6, Zkscan1, Echs1, Hsp90aa1, Dcbld2, Myo18b,
Lta4h, Adam11, Slc25a23, Mtmr12, Rbms3, Sema3f, Mcub, Kdelr3, Dolpp1, Fbxw11, Lnpk, Ppp1r12a, Mylk, Ubxn2b, Abcf2, Stk11, Pfdn4, Tiam1, Tle4, Afap1, Itga3, Dctn1, Kdm2a, Zfp326, Clasp1,
Spock1, Cab39, Sorl1, Top1, Hmgcs1, Tanc2, Rab18, Derl1, Gabpa, Gusb, Ubfd1, Fbxo41, Igf2r, Ap1b1, Ddc, Dcaf7, Gria3, Spast, Plxnb2, Sema6d, Senp3, S100a10, Rap2a, Marf1, Abcd1,
Tgfb1i1, Hgd, Cnksr3, Nfkbib, Msantd4, Psmb4, Rnf13, Efr3a, Rcc1, Ube2o, Coq10a, Appl2, Ncf4, Aqp9, Eif4a2, Midn, Man1a2, Dyrk1a, Atp8b4, Ermp1, Zfp91, Psmd6, Peg10, Spcs2, Hsd17b8,
Kdelr2, Actn2, Nfe2l2, Hadhb, Phpt1, Fkbp3, Sin3a, Cep164, Ints6l, Ndufaf1, Tubb4b, Cd80, Qrich1, Adam8, Bahcc1, Traf6, Ryr1, Ppargc1a, Aamp, Xrcc1, Als2, Hars2, Irf2bp2, Acadvl, Ammecr1l,
Fads2, Shprh, Psmd2, Ap1s1, Ubl3, Bud31, Fam199x, Auts2, Herc2, Eya4, Dagla, Rcsd1, Cav1, Itgav, Sdr9c7, Bmpr1a, Rev1, Lynx1, Slc44a2, Arid4b, Syncrip, Ppan, Hoxa11, Igfbp7, 1110002E22Rik,
Slc39a14, Pglyrp2, Rbbp5, Dclk1, Gsn, Ascc3, Slc22a1, Btg1, Mta1, Usp37, Coro1c, Zmym5, Hpgd, Senp2, Psen2, Togaram1, Ppig, Pygm, Atg16l1, Ahnak, Sptssa, Myh3, Smarca2, Hadh, Pcnx4,
Ttyh1, Sgpp1, Rlf, Mobp, Dmgdh, Rcor1, Toe1, Mtcl2, Atrnl1, Ddx23, Pim3, Dnaaf5, St3gal4, Mctp1, Stradb, Ostm1, Aars1, Cfap418, Fbxo42, Ing3, Cdc37l1, Tcp11l2, Hbp1, Ugt2b36, Kdm6a,
Prpf4b, Fstl1, Tjp1, Sp8, Nup50, Mmp16, Nfxl1, Inip, Cfap97, Coq9, Trim33, Tirap, Med7, Srsf1, Aldh4a1, Mterf2, Notch1, Lpar3, Ccnc, Dusp11, Ddx42, Slc9a6, Rad23b, Zfp592, Kif3c,
Coa5, Tfr2, Rsad2, Rabep1, Rabgap1l, Cenph, Clec4d, Ifi35, Ywhab, Dnajb5, Frs2, Igfbp4, Gucy1a1, Scaf4, Plcd3, Ythdc1, Irf2, Adtrp, Pid1, Cxcl12, Ebf3, Mapk3, Rcbtb2, Vapa, Trip12,
Creb5, Gnb2, Pcmtd2, Med20, Actn1, Trpm3, Pik3ap1, Map2, Ube4b, Mlycd, Plk2, Pdcd6ip, C4bp, Ppp3cb, Acadsb, Atp1b3, Nemf, B3glct, Fmo5, Snrk, Tns1, Kdm4b, Iyd, Gpc1, Ccdc141,
Rpl34, Usp6nl, Ilrun, Chchd2, Cdkn2aip, Aldh1a7, Zswim4, Ap2s1, Wee1, Lrrc10, Mrtfb, Psmb7, Dcph1, Zfp652, Ncor2, Miga2, Ssr3, Ccnd3, Dipk2a, Lpl, Antxr2, Renbp, Rnf4, Snx33, Hgfac,
Pdzd8, Il17ra, Znrf3, Coxfa4, Nek3, Gnb1, Maml1, Hdgf, Pdk1, Plekhg3, Fam120a, Rasa2, Nsd2, Tcf25, Exoc6, Cox8a, Mark2, Eps8, Klf9, F7, Rsbn1l, Kif16b, Adcy6, Rfxap, Hipk3,
Pard6g, Itih5, Ehbp1, Raf1, Myh1, Tlr4, Ska2, Bltp3b, Tnfaip2, Slc9a7, Nars1, Nup214, Cadm2, Mbtps1, Selenop, Slc25a22, Pls3, Qki, Zfp946, Myo1c, Trim65, Nav2, Unc93b1, Tbcel, Edem1,
Rdh7, Rufy3, Lcorl, Acss1, Dctn2, Angel2, Selenos, Anxa4, Erf, Acaa1b, Son, Acvrl1, Hmbox1, Gspt1, Clpb, Myrf, Rbl1, Aox3, Dnajb14, Acsl3, G2e3, Aifm1, Dcaf13, mt-Atp6, Eif5,
Dnajb4, C2cd2, Itgb3, Coil, Kars1, Septin7, Kmt2c, Atl3, Vars1, Tnrc18, Srsf6, Gtf3c1, Cuedc1, Pak1, Zup1, Aldh7a1, Jak3, Plekhm3, Actr1a, Zfp207, Bcl7a, Psme2b, Mief1, B4galt7, Nbeal1,
Nfil3, Xpo1, Washc5, Dock8, Swt1, Pm20d1, Timd2, Phyhd1, Rab11fip5, Tmem64, Coq8a, Ssbp1, Zfp930, Ankrd2, Lman1, Nufip1, Clasp2, Ltv1, Fez2, Pccb, Prkci, Slfn5, Cops6, Reln, Zfp24,
Rhobtb3, Rnf150, Cfdp1, Gpr63, Tnrc6a, Dnm1l, Hecw2, Rnase4, Mtrex, Ttll11, Arrb2, Naa35, Actl6a, Sms, H2-Aa, Fat4, Rsbn1, Gna13, Cd38, Arfgef1, Sec24a, Fbxo11, Zbtb6, Ptbp3, 3425401B19Rik,
Kdr, Mbd6, Cxadr, Mbnl3, Chd8, Ssbp2, Dennd2b, Brinp3, Tln1, Ccnj, Acly, Cmya5, Fscn1, Ppp1r14c, Chd4, Cpe, Idh2, Aplnr, Podxl, Sod2, Lias, Gatd1, Arl8b, Kcnb2, Serpinf1,
Fat1, Snapin, Rbpj, Kif11, Phc2, Pmpca, Pdhb, Ctnna1, Rad21, Bach2, Ipo7, Vps26c, Mkrn1, Ppargc1b, Cpeb4, Fxr1, Ccdc127, Hexa, Slx9, Gatm, Max, Hnrnpm, Glud1, Tmem230, S100a16,
Micos10, Cep89, D5Ertd579e, Ado, Gm11992, Plod3, Amacr, Ciao1, Arhgap5, Sh3tc1, Fbrsl1, Ccl9, Mcc, Rassf3, Grem2, Macf1, Fblim1, Insr, Sirpa, Cul5, Nhlrc3, Zim1, Rdh10, Usp47, Cdk7,
Mdh1, Ube2d1, Ift52, Tbl1xr1, Dab2ip, Sdf2, Zfp626, Jarid2, Prkcd, Nbea, Elp1, Magi2, Wasl, Eif3b, Nfic, Fgg, Cldn4, Mphosph9, Cpox, Ndc1, Hpn, Pi15, Ormdl1, Erap1, Gm20547,
Agap3, Dram2, Bsg, Idh3g, Pkd2, Zfp148, E2f4, Dst, Pank1, Ak3, BC005561, Them6, Tead1, Zbtb4, Wdr37, Xpr1, Clec4f, Mical1, Snap29, Gmfb, Lemd3, Stim2, Ablim3, Ddx21, Hmox1,
Hcfc2, Kcnk3, Nectin1, C9orf72, Zfp729b, Klhl41, Rnf187, Col18a1, Idh3b, Akap13, Srf, Fcgr1, Paxip1, Phlda1, Itpr3, Ubr7, Egfr, Naa50, Gadd45a, Ctsb, Usp31, Metap1, Rbl2, Lzts3, Enpp1,
Mosmo, Ints3, Kcnn4, Unc5b, Arcn1, Imp3, Dlg2, Tnip3, Bphl, Hectd1, Thrap3, Slc35f5, Fbxo28, Grb7, Kpna6, Emc10, Psma6, Tmem176a, Pdk2, Hnrnpll, Rph3a, Gm42715, Znrf2, Yme1l1, Tspan31,
Zcchc2, Plpp1, Litaf, Trmt1l, Sec22b, Vrk3, Pomgnt1, Fn3krp, Cstpp1, Bcl2l1, Ephb4, Bltp2, Prdx3, Prdx6, Ufc1, Oaf, Nxn, Pxmp2, Ash2l, Srprb, Hnrnpr, Rnf103, Slc40a1, Slc16a7, Dap,
Fkbp9, Ikzf5, Ppp1r9b, Zbtb8os, Wdr43, Nufip2, Ebag9, Nfib, Macir, Dido1, Ccdc92, Map2k4, Serpina10, Adra1a, Ap3b1, Msn, Map1lc3b, Gcc2, Trip4, Prkca, Gem, Smarca5, Edem2, Pten, Haus2,
Gk5, Copg2, Tmem47, Stk10, Ankhd1, Lrg1, Lasp1, Nfs1, Ogdh, Cbl, Rnf11, Tmem63a, Asb5, Nek1, Tagln2, Scara5, Utrn, Scn4b, Arrdc3, 2610008E11Rik, Ap4e1, Dusp18, Psmd12, Psmc2, Lbr,
Sord, Apex2, Gna12, Lrrc20, Thrb, Skic3, Copz1, D430041D05Rik, Galnt2, Adgrg3, Nudt8, Plod1, Prps1l3, Gnai2, Unc45a, Cdk13, Heatr5a, Lsm14a, Emc7, Mrm3, Atp5f1a, Pdik1l, Mtf2, Usf2, Ccr5
